# CAUDATE NUCLEUS

Organism: Homo sapiens
Source: Enrichr library TISSUES Curated 2025
Set type: genes or proteins expressed in a tissue or cell type
Resource: https://tissues.jensenlab.org/Search

Genes (111):
- ACSF2 (acyl-CoA synthetase family member 2)
- AIDA (axin interactor, dorsalization associated)
- AIFM3 (AIF family member 3)
- ALDH7A1 (aldehyde dehydrogenase 7 family member A1)
- ANKRD45 (ankyrin repeat domain 45)
- AP1S1 (adaptor related protein complex 1 subunit sigma 1)
- APBB1 (amyloid beta precursor protein binding family B member 1)
- ARHGEF33 (Rho guanine nucleotide exchange factor 33)
- ARL8A (ARF like GTPase 8A)
- BTN2A2 (butyrophilin subfamily 2 member A2)
- C1QTNF5 (C1q and TNF related 5)
- CACNG4 (calcium voltage-gated channel auxiliary subunit gamma 4)
- CCDC77 (coiled-coil domain containing 77)
- CFAP300 (cilia and flagella associated protein 300)
- CFAP52 (cilia and flagella associated protein 52)
- CHP2 (calcineurin like EF-hand protein 2)
- CLEC18A (C-type lectin domain family 18 member A)
- COPZ1 (coat protein complex I subunit zeta 1)
- CWF19L1 (CWF19 like cell cycle control factor 1)
- CYB561 (cytochrome b561)
- CYP46A1 (cytochrome P450 family 46 subfamily A member 1)
- DCP1A (decapping mRNA 1A)
- DEAF1 (DEAF1 transcription factor)
- DNALI1 (dynein axonemal light intermediate chain 1)
- DRC10 (dynein regulatory complex subunit 10)
- ECEL1 (endothelin converting enzyme like 1)
- ENO2 (enolase 2)
- EPOR (erythropoietin receptor)
- EVI2A (ecotropic viral integration site 2A)
- FARS2 (phenylalanyl-tRNA synthetase 2, mitochondrial)
- FDXR (ferredoxin reductase)
- FOXRED1 (FAD dependent oxidoreductase domain containing 1)
- GDPD2 (glycerophosphodiester phosphodiesterase domain containing 2)
- GLTP (glycolipid transfer protein)
- GNA14 (G protein subunit alpha 14)
- GRID1 (glutamate ionotropic receptor delta type subunit 1)
- GRSF1 (G-rich RNA sequence binding factor 1)
- H3C7 (H3 clustered histone 7)
- HAP1 (huntingtin associated protein 1)
- HARS1 (histidyl-tRNA synthetase 1)
- HEBP1 (heme binding protein 1)
- HMBOX1 (homeobox containing 1)
- HOXA10 (homeobox A10)
- HOXD1 (homeobox D1)
- HS3ST5 (heparan sulfate-glucosamine 3-sulfotransferase 5)
- IMP4 (IMP U3 small nucleolar ribonucleoprotein 4)
- JAKMIP1 (janus kinase and microtubule interacting protein 1)
- KCNIP3 (potassium voltage-gated channel interacting protein 3)
- KCTD1 (potassium channel tetramerization domain containing 1)
- LAMP5 (lysosome associated membrane protein 5)
- LCNL1 (lipocalin like 1)
- MCAT (malonyl-CoA-acyl carrier protein transacylase)
- METTL24 (methyltransferase like 24)
- MPZ (myelin protein zero)
- MRFAP1 (Morf4 family associated protein 1)
- MRPL10 (mitochondrial ribosomal protein L10)
- NDEL1 (nudE neurodevelopment protein 1 like 1)
- NME9 (NME/NM23 family member 9)
- NR2E1 (nuclear receptor subfamily 2 group E member 1)
- NYAP1 (neuronal tyrosine phosphorylated phosphoinositide-3-kinase adaptor 1)
- P2RY13 (purinergic receptor P2Y13)
- PCCB (propionyl-CoA carboxylase subunit beta)
- PEX10 (peroxisomal biogenesis factor 10)
- PLPPR2 (phospholipid phosphatase related 2)
- PNKD (PNKD metallo-beta-lactamase domain containing)
- PNPLA5 (patatin like domain 5, triacylglycerol lipase)
- PPFIA2 (PPFI scaffold protein A2)
- PRCC (proline rich mitotic checkpoint control factor)
- PRPF40B (pre-mRNA processing factor 40B)
- PSMC6 (proteasome 26S subunit, ATPase 6)
- PTGES3 (prostaglandin E synthase 3)
- PTGS1 (prostaglandin-endoperoxide synthase 1)
- RAB4A (RAB4A, member RAS oncogene family)
- RALB (RAS like proto-oncogene B)
- RAP2C (RAP2C, member of RAS oncogene family)
- REM1 (RRAD and GEM like GTPase 1)
- RERG (RAS like estrogen regulated growth inhibitor)
- RGS14 (regulator of G protein signaling 14)
- RLBP1 (retinaldehyde binding protein 1)
- RPS6KA5 (ribosomal protein S6 kinase A5)
- RUNDC3A (RUN domain containing 3A)
- S100A1 (S100 calcium binding protein A1)
- SCG2 (secretogranin II)
- SEC22B (SEC22 homolog B, vesicle trafficking protein)
- SIRPB1 (signal regulatory protein beta 1)
- SLC14A1 (solute carrier family 14 member 1 (Kidd blood group))
- SLC22A1 (solute carrier family 22 member 1)
- SLC25A12 (solute carrier family 25 member 12)
- SLC39A12 (solute carrier family 39 member 12)
- SLC4A8 (solute carrier family 4 member 8)
- SLC6A4 (solute carrier family 6 member 4)
- SMIM44 (small integral membrane protein 44)
- SMOC1 (SPARC related modular calcium binding 1)
- SPOCK3 (SPARC (osteonectin), cwcv and kazal like domains proteoglycan 3)
- SQSTM1 (sequestosome 1)
- SRSF2 (serine and arginine rich splicing factor 2)
- STMN4 (stathmin 4)
- SYCP2 (synaptonemal complex protein 2)
- SYT5 (synaptotagmin 5)
- THEMIS (thymocyte selection associated)
- TMEM128 (transmembrane protein 128)
- TMEM165 (transmembrane protein 165)
- TMEM185B (transmembrane protein 185B)
- TOB1 (transducer of ERBB2, 1)
- TSNAX (translin associated factor X)
- TSPAN14 (tetraspanin 14)
- TUBA8 (tubulin alpha 8)
- UBE2G1 (ubiquitin conjugating enzyme E2 G1)
- USP39 (ubiquitin specific peptidase 39)
- YWHAE (tyrosine 3-monooxygenase/tryptophan 5-monooxygenase activation protein epsilon)
- ZNF133 (zinc finger protein 133)
